alternative splicing defective
Caenorhabditis elegans, WormBase phenotype annotations

The process of generating multiple mRNA molecules from differential use of exons in a primary transcript(s) does not occur or occurs with outcomes not observed in control animals.

Identifier: WBPhenotype:0002119
Parent terms: is a alternative splicing variant

Genes whose perturbation gives this phenotype (10):
- mett-10 (U6 small nuclear RNA (adenine-(43)-N(6))-methyltransferase): (allele) WBPaper00061521
- tos-1 (Target Of Splicing): (allele) WBPaper00040388
- Y116A8C.50 (ncRNA): (RNAi) WBPaper00040388
- uaf-2 (RNA-binding protein;Splicing factor U2AF 35 kDa subunit): (RNAi) WBPaper00040388
- sup-12 (RRM domain-containing protein): (allele) WBPaper00031074
- mbl-1 (Muscleblind-like protein): (allele) WBPaper00057064
- sftb-1 (Splicing factor 3B subunit 1 domain-containing protein): (allele) WBPaper00058725
- unc-75 (RRM domain-containing protein): (allele) WB:WBVar01473932; (allele) WB:WBVar01473933; (allele) WB:WBVar01473934; 11 more
- mec-8 (RRM domain-containing protein): (allele) WBPaper00057064
- C17D12.20: (allele) WB:WBVar01473938; (allele) WB:WBVar01473940; (allele) WB:WBVar01473944
